GO term: tRNA (uridine) methyltransferase activity
Species: Drosophila melanogaster
Database: Gene Ontology annotations
Description: Catalysis of the transfer of a methyl group from a donor to a uracil residue in a tRNA molecule.
Identifier: GO:0016300
Synonyms: tRNA (uracil) methyltransferase activity
Parent terms: is a tRNA methyltransferase activity
Child terms with annotated genes: tRNA (uracil(54)-C5)-methyltransferase activity, S-adenosyl methionine-dependent (1); tRNA (5-carboxymethyluridine(34)-5-O)-methyltransferase activity (2); tRNA(Ser) (uridine(44)-2'-O-ribose)-methyltransferase activity (1)
Aspect: molecular function
Evidence codes: IBA biological aspect of ancestor; ISS sequence or structural similarity

Genes annotated directly (2):
- CG17807 (uncharacterized protein): enables, ISS
- CG9386 (uncharacterized protein): enables, IBA

Further genes annotated to more specific terms (2):
- CG3808 (uncharacterized protein)
- fid (fire dancer)
